# Increased Vertical Activity MP:0002574

Organism: Mus musculus
Source: Enrichr library MGI Mammalian Phenotype Level 4 2024
Set type: genes associated with a phenotype
Resource: http://www.informatics.jax.org/

Genes (217):
Stk35, Amigo1, Piezo2, Tmco6, Vsig4, Chrna2, Plxnc1, Gpc1, Wfs1, Clstn2, Slc44a1, Adgrl4, Thra, Ddc, Ptpru, Srr, Ptchd1, Pak5, Pwwp3a, Ppfia3, Frmd4b, Lmtk3, S100a6, Sptbn4, Mir128-2,
Spin1, Rad23b, Prpf40a, Idh3b, Mir34a, Ube3a, Krtcap2, Hrh2, Shank3, Per1, Zfyve26, Wnk2, Zfp422, Arx, Fndc4, Tbr1, Kcnc1, Miat, Chat, Zfp407, Ilk, Frmd5, Kif1b, Tasor2, Shisa7,
L2hgdh, Crebbp, Kcnd3, Camk2a, Adora1, Ccsap, CMAHP, Slc1a3, Stau2, Ccdc141, Adcyap1, Ndfip2, Dnmbp, Rnf112, Abca2, Mcidas, Psap, Impa1, Myt1l, Rnf10, Mcam, Ntsr1, Riok3, Agpat1, Klhdc7a,
Dzip1l, Rnpepl1, Dgkb, Nab2, Brinp1, Limk1, Slk, Tsc1, Sp5, Cers6, Ly6d, Zdhhc17, Lnpk, Tsc2, Tubg1, Chrna4, Syp, Adcyap1r1, Sh3rf2, Htt, Bcl11b, Rgs4, Htr2a, Sap18, Slc9a6,
Tmem184b, Klf14, Gria1, Tardbp, Bola1, Tagln2, Aak1, Crebrf, Rab11fip3, Ppp1r9b, Neil2, Nup37, Il33, Slc1a1, Ap1s2, Rasgef1a, Gnb2, Gnb1, Ap1g1, Srsf9, Pxdn, Oprm1, Pcdh9, Ing2, Clptm1l,
Safb2, B3gnt7, Kcna6, Strn3, Elp4, Slc6a3, Ccdc28b, Col18a1, Fscb, Tecpr2, Fez1, Gde1, Slc25a12, Rbm4b, Tmod2, Dnajc28, Trip13, Txndc5, Cchcr1, Plcb4, Nsf, Nlgn3, Iglon5, Gria4, Rai1,
Gabrg2, Relch, Comt, Cdk17, Mepce, Nos1ap, Dzank1, Stxbp5l, Cnih2, Pnpla6, Cstb, Lpar5, Glycam1, Igsf9b, Rab5b, Clock, Tspan7, Rnf220, Dpyd, Ndufs5, Il17ra, Mid1ip1, Eif4ebp3, Fmr1, Ccdc148,
Kmt2d, Lrrc4b, Gad2, Esr1, Cdh20, Topors, Macrod2, Kcnc3, Kctd9, Krt80, Csnk2a2, Vti1a, Nol4, Slc18a3, Elfn2, Sipa1l1, Cdk9, Pde4dip, Zswim6, Nrxn2, SLC26A10P, Pde4b, Lrrtm1, Ugt2a1, Tm7sf2,
Drd3, Eid2, Hcrt, ZNF334, Scg3, Dipk1c, Ypel3, Pde11a, Tmem33, Tafa1, Arhgap8, Lpgat1, Kctd1, Upf3b, Mecp2, Gmppa, Nat8l
